Organism: Homo sapiens
Source: DISEASES (Jensen lab), knowledge channel; confidence from 1 to 5

Genes annotated directly (1):
- OPA3 (outer mitochondrial membrane lipid metabolism regulator OPA3): confidence 5, MedlinePlus

Term: optic atrophy 3
An optic atrophy characterized by optic atrophy and cataract that has material basis in heterozygous mutation in the OPA3 gene on chromosome 19q13.32.
Identifier: DOID:0111433
Synonyms: ADOAC; autosomal dominant optic atrophy type 3; OPA3; OPA3, autosomal dominant; optic atrophy 3, autosomal dominant; optic atrophy 3 with cataract
Parent terms: is a autosomal dominant disease; is a cataract; is a Hereditary Optic Atrophies
